Phenotype: absent long-term depression
Species: Mus musculus
Database: Mouse Genome Informatics, Mammalian Phenotype annotations of single-gene genotypes
Description: lack of the normal, persistent activity-dependent decrease in synaptic efficacy between neurons, often following slow, weak stimulation of CA1 neurons
Identifier: MP:0001899
Synonyms: absent long term depression; absent LTD
Parent terms: is a abnormal long-term depression

Genes whose perturbation gives this phenotype (29):
- Pick1 (protein interacting with C kinase 1): Pick1<tm1Rlh>/Pick1<tm1Rlh> PMID:16543133
- Atad1 (ATPase family, AAA domain containing 1): Atad1<tm1.1Vdaw>/Atad1<tm1.1Vdaw> PMID:21496646
- Rarb (retinoic acid receptor, beta): Rarb<tm1Vgi>/Rarb<tm1Vgi> PMID:9883728
- Lepr (leptin receptor): Lepr<db>/Lepr<db> PMID:12150780
- Dgkg (diacylglycerol kinase, gamma): Dgkg<tm1Yash>/Dgkg<tm1Yash> PMID:32033984
- Adcy8 (adenylate cyclase 8): Adcy8<tm1Ljm>/Adcy8<tm1Ljm> PMID:10864938
- Drd2 (dopamine receptor D2): Drd2<tm1Low>/Drd2<tm1Low> PMID:11158626
- Park7 (Parkinson disease (autosomal recessive, early onset) 7): Park7<tm1Shn>/Park7<tm1Shn> PMID:15721235
- Cd247 (CD247 antigen): Cd247<tm1Lov>/Cd247<tm1Lov> PMID:11118151
- Ryr3 (ryanodine receptor 3): Ryr3<tm1Jms>/Ryr3<tm1Jms> PMID:10595520
- Plat (plasminogen activator, tissue): Plat<tm1Mlg>/Plat<tm1Mlg> PMID:10762331
- Sorcs3 (sortilin-related VPS10 domain containing receptor 3): Sorcs3<tm1.1Tew>/Sorcs3<tm1.1Tew> PMID:24069373
- Gria1 (glutamate receptor, ionotropic, AMPA1 (alpha 1)): Gria1<tm1Rlh>/Gria1<tm1Rlh> PMID:12628184; Gria1<tm4Rlh>/Gria1<tm4Rlh> PMID:17689977
- Nlgn3 (neuroligin 3): Nlgn3<tm1Rhn>/Y PMID:22983708
- Prkacb (protein kinase, cAMP dependent, catalytic, beta): Prkacb<tm1Gsm>/Prkacb<tm1Gsm> PMID:8643673
- Cnr1 (cannabinoid receptor 1): Cnr1<tm1Ojm>/Cnr1<tm1Ojm> PMID:12060781; Cnr1<tm1.1Ltz>/Cnr1<tm1.1Ltz> PMID:12152079
- Akap5 (A kinase anchor protein 5): Akap5<tm1Mdaq>/Akap5<tm1Mdaq> PMID:23100425
- Dpysl5 (dihydropyrimidinase-like 5): Dpysl5<tm1Gosh>/Dpysl5<tm1Gosh> PMID:21289187
- Camk2a (calcium/calmodulin-dependent protein kinase II alpha): Camk2a<tm2Sva>/Camk2a<tm2Sva> PMID:24485660; Camk2a<tm1Kub>/Camk2a<tm1Kub> PMID:24485660
- Grin2b (glutamate receptor, ionotropic, NMDA2B (epsilon 2)): Grin2b<tm1Mim>/Grin2b<tm1Mim> PMID:8789948
- C1ql1 (complement component 1, q subcomponent-like 1): C1ql1<tm1.1Yuza>/C1ql1<tm1.1Yuza> PMID:25611509
- Caly (calcyon neuron-specific vesicular protein): Caly<tm1.1Cber>/Caly<tm1.1Cber> PMID:19120439
- Grid2 (glutamate receptor, ionotropic, delta 2): Grid2<tm1Mim>/Grid2<tm1Mim> PMID:7766857
- Spred1 (sprouty protein with EVH-1 domain 1, related sequence): Spred1<tm1Hiin>/Spred1<tm1Hiin> PMID:19118178
- Ppp1r9b (protein phosphatase 1, regulatory subunit 9B): Ppp1r9b<tm1Jfe>/Ppp1r9b<tm1Jfe> PMID:16600521
- Dagla (diacylglycerol lipase, alpha): Dagla<tm1.1Kano>/Dagla<tm1.1Kano> PMID:20159446
- Gnaq (guanine nucleotide binding protein, alpha q polypeptide): Gnaq<tm1Soff>/Gnaq<tm1Soff> PMID:11438569
- Nos1 (nitric oxide synthase 1, neuronal): Nos1<tm1Plh>/Nos1<tm1Plh> PMID:10456061
- Gria2 (glutamate receptor, ionotropic, AMPA2 (alpha 2)): Gria2<tm2Rlh>/Gria2<tm2Rlh> PMID:16543133
